# surface intraepithelial CD8+ lymphocyte gamma/delta, large intestine

Organism: Homo sapiens
Source: Human Reference Atlas ASCT+B tables
Organ: large intestine
References: PMID:7495755; https://doi.org/10.1093/intimm/7.9.1473

Gene markers (6):
- CD3-TCR
- CD5 (CD5 molecule)
- CD8A (CD8 subunit alpha)
- CD3
- CD7 (CD7 molecule)
- CD2 (CD2 molecule)

Protein markers (5):
CD5, CD7, CD2, TCR gamma/delta, CD3

Located in: lymphocyte
